Organism: Homo sapiens
Source: Enrichr library Rare Diseases GeneRIF ARCHS4 Predictions
Set type: genes associated with a disease
Resource: https://www.ncbi.nlm.nih.gov/gene/about-generif

Genes (200):
PCK2, ANGPTL3, AMBP, ACSM5, C8B, SLC22A7, CYP27A1, POR, FGB, TMT1A, C4B, ITIH4, ADH4, PCK1, ASGR1, HRG, MASP2, SDS, AHSG, SELENOP, HPX, APCS, ASL, MST1P2, CYP2A6,
ACSM2B, LAMP1, GLYCTK, UGT2B4, AOX1, APOH, SLC38A3, C2, PON1, PRODH2, F5, DPYS, ACSM2A, HP, SLC10A1, SERPINC1, SLCO1B1, HGD, CYP2C9, ADH1A, ASGR2, CYP2C8, ALB, OTC, ALDH2,
SEMA4G, ABCG8, APOC3, GPT, HGFAC, F11, PLG, EPHX1, RBP4, F13B, TF, ANG, C3P1, ITIH1, SLC25A47, MTND4P20, UROC1, GJB1, HPR, UGT2B7, HAO1, CES1, FTCD, ABCG5, AGXT,
GYS2, ABCC6, CYP4F2, CFHR2, PAH, CYP2E1, MBL2, FGA, FMO5, TMEM176A, AGXT2, FCGRT, ORM1, CREB3L3, ACOX2, INHBC, ADH6, CYP4A11, C5, SERPINA7, SERPIND1, CFH, ITIH2, HPN, APOC1,
TM4SF5, F9, TMBIM1, SMLR1, SLC22A1, SLC2A2, SAA4, FGL1, CYP2D6, GBP7, APOC4-APOC2, SERPINA5, APOA2, BAAT, AKR1C4, TDO2, ACOT12, ACSL1, CFHR4, HNMT, HNF4A, SERPINA4, VTN, SERPINF2, PC,
NAT2, C3, ACAA1, ENTPD5, FMO3, HAO2, C9, GAA, MAOB, MLXIPL, ARG1, HPD, AGT, TAT, MST1, SLCO2B1, ARHGEF10L, CYP2C18, CFI, NUCB1, ADH1B, SEC16B, CFHR3, AFM, PLGLB2,
KNG1, EHHADH, CPB2, CYP8B1, ABCB4, NR1I2, SLC39A14, C1S, PGLYRP2, A2M, TMPRSS6, APOC2, RP4-608O15.3, ITIH3, AADAC, PLA2G12B, CFB, UGT1A4, SLC28A1, HSD17B6, CFHR1, A1CF, FGG, F2, ALDH4A1,
C4BPA, F7, CFHR5, OAF, ORM2, RBP5, C8A, MAT1A, G6PC1, IL13RA1, SERPINA1, BHMT2, RP5-966M1.6, PROC, MGAT1, C6, F12, C4A, CYP4A22, SERPINA11, NR1H4, UGT2B10, APOA5, H6PD, KHK

Gene list: Hyperlipoproteinemia type 2
